# PMC5482964 F3

Organism: Homo sapiens
Source: Enrichr library PFOCR Pathways 2023
Set type: genes read from a pathway figure of a published paper
Resource: https://pfocr.wikipathways.org/

Genes (9):
APCS, IRAK4, IRF3, TBK1, TIRAP, TLR2, TLR4, TRAF3, TRAF6

Study: PMC5482964
